Relations of Homo sapiens HPCA in MSigDB transcription factor motif sets, through Pathway Commons

HPCA has its expression controlled by EBF2; HNF4A; MAX; MAZ; MYC; MYCN; MYOD1; PAX5; PITX2; REPIN1; RORA; SMAD1; SP1; STAT5A; TCF12; TFAP4; TFDP1; UBP1; VDR; ZBTB14; ZIC1; ZIC2; ZIC3.